Organism: Homo sapiens
Source: Enrichr library Descartes Cell Types and Tissue 2021
Set type: marker genes of a cell type
Resource: https://descartes.brotmanbaty.org/bbi/human-gene-expression-during-development/

Genes (69):
ABCB10, ACHE, ACSBG1, ANK1, ANKLE1, ART4, ATP13A3-DT, C16orf95, CALN1, CDC25A, CDK15, COA7, CPOX, DHRS13, DMC1, DNAJA4, E2F2, EIF5AP2, EPB42, EPCAM, EPOR, ERMAP, FAM117A, FAM178B, GYPA,
GYPB, GYPE, HDC, HEMGN, HMBS, HSPA4L, ICAM4, IL33R, IL40, KCNH2, KEL, KLF1, KTI12, LONRF3, MINPP1, MIR144, MYB, PCLAF, PLPP4, PPM1H, PRG2, PRSS57, RHAG, RHCE, RN7SL388P,
SLC14A1, SLC22A16, SLC22A4, SLC25A15, SLC25A21, SLC29A1, SLC2A14, SLC38A5, SLC4A1, SLC6A9, SNORA58, SPAG17, SPTA1, ST8SIA1, TESMIN, TFRC, TRIM10, TSPO2, TYMSOS

Gene list: Erythroblasts in Spleen
